integral component of presynaptic active zone membrane
Homo sapiens, SynGO

GO term: GO:0099059

Annotated genes (45):
- CHRM2 (cholinergic receptor muscarinic 2): PMID 8389473 (intacttissue, em, antibody)
- SCN8A (sodium voltage-gated channel alpha subunit 8): PMID 10779552 (intacttissue, em, antibody)
- GRIN3B (glutamate ionotropic receptor NMDA type subunit 3B): PMID 23159309 (intacttissue, em, antibody)
- GABRB2 (gamma-aminobutyric acid type A receptor subunit beta2): PMID 15174078 (intacttissue, em, antibody); PMID 15174078 (intacttissue, em, antibody)
- GRIN1 (glutamate ionotropic receptor NMDA type subunit 1): PMID 23159309 (intacttissue, em, antibody)
- GABRA3 (gamma-aminobutyric acid type A receptor subunit alpha3): PMID 12732237 (intacttissue, em, antibody)
- ATP2B2 (ATPase plasma membrane Ca2+ transporting 2): PMID 23622064 (intacttissue, msms, generic, antibody)
- P2RY1 (purinergic receptor P2Y1): PMID 16000618 (intacttissue, wb, generic, antibody)
- P2RX2 (purinergic receptor P2X 2): PMID 16000618 (intacttissue, wb, generic, antibody)
- GRM8 (glutamate metabotropic receptor 8): PMID 9295396 (intacttissue, em, antibody)
- GRM7 (glutamate metabotropic receptor 7): PMID 12183395 (intacttissue, em, antibody); PMID 9295396 (intacttissue, em, antibody)
- GRIN2B (glutamate ionotropic receptor NMDA type subunit 2B): PMID 23159309 (intacttissue, em, antibody)
- ADRA2A (adrenoceptor alpha 2A): PMID 9596526 (intacttissue, em, antibody)
- KCNJ8 (potassium inwardly rectifying channel subfamily J member 8): PMID 17883401 (intacttissue, em, antibody)
- CACNA1H (calcium voltage-gated channel subunit alpha1 H): PMID 21358644 (intacttissue, em, antibody)
- NRXN1 (neurexin 1): PMID 17360903 (intacttissue, em, overexpression)
- GRIA1 (glutamate ionotropic receptor AMPA type subunit 1): PMID 15610164 (intacttissue, em, antibody)
- NRG1 (neuregulin 1): PMID 10686589 (intacttissue, em, antibody)
- GABRA2 (gamma-aminobutyric acid type A receptor subunit alpha2): PMID 11168550 (intacttissue, em, antibody)
- GRIA2 (glutamate ionotropic receptor AMPA type subunit 2): PMID 28057533 (intacttissue, em, antibody)
- LRFN3 (leucine rich repeat and fibronectin type III domain containing 3): PMID 18227064 (intacttissue, em, antibody)
- NECTIN1 (nectin cell adhesion molecule 1): PMID 11827984 (intacttissue, em, wb, generic, antibody)
- P2RY4 (pyrimidinergic receptor P2Y4): PMID 16000618 (intacttissue, wb, generic, antibody)
- GRIA3 (glutamate ionotropic receptor AMPA type subunit 3): PMID 12761821 (intacttissue, em, antibody)
- ATP2B1 (ATPase plasma membrane Ca2+ transporting 1): PMID 23622064 (intacttissue, msms, generic, antibody)
- LPAR2 (lysophosphatidic acid receptor 2): PMID 19766573 (intacttissue, em, confocal, antibody)
- GPM6A (glycoprotein M6A): PMID 23622064 (intacttissue, msms, generic, antibody)
- GRIN2D (glutamate ionotropic receptor NMDA type subunit 2D): PMID 23159309 (intacttissue, em, antibody)
- GRIA4 (glutamate ionotropic receptor AMPA type subunit 4): PMID 15610164 (intacttissue, em, antibody)
- CANX (calnexin): PMID 23622064 (intacttissue, msms, generic, antibody)
- GABBR1 (gamma-aminobutyric acid type B receptor subunit 1): PMID 15749345 (intacttissue, em, antibody)
- HCN1 (hyperpolarization activated cyclic nucleotide gated potassium channel 1): PMID 21358644 (intacttissue, em, antibody)
- CDH10 (cadherin 10): PMID 29030434 (intacttissue, em, antibody)
- STX1A (syntaxin 1A): PMID 26903802 (intacttissue, em, antibody)
- P2RX1 (purinergic receptor P2X 1): PMID 16000618 (intacttissue, wb, generic, antibody)
- CACNA1D (calcium voltage-gated channel subunit alpha1 D): PMID 16354915 (intacttissue, confocal, antibody)
- GABRB1 (gamma-aminobutyric acid type A receptor subunit beta1): PMID 15174078 (intacttissue, em, antibody)
- ITGA3 (integrin subunit alpha 3): PMID 28386022 (intacttissue, confocal, antibody)
- SYT11 (synaptotagmin 11): PMID 22960622 (intacttissue, em, antibody)
- NPTN (neuroplastin): PMID 23622064 (intacttissue, msms, generic, antibody)
- ATP2B4 (ATPase plasma membrane Ca2+ transporting 4): PMID 23622064 (intacttissue, msms, generic, antibody)
- GRM4 (glutamate metabotropic receptor 4): PMID 11906782 (intacttissue, em, antibody); PMID 32494600 (intacttissue, nonneuron, hires, antibody)
- CACNA1A (calcium voltage-gated channel subunit alpha1 A): PMID 22683683 (intacttissue, em, antibody)
- P2RY2 (purinergic receptor P2Y2): PMID 16000618 (intacttissue, wb, generic, antibody)
- KCNMA1 (potassium calcium-activated channel subfamily M alpha 1): PMID 11739569 (intacttissue, em, antibody)
